GO term: DNA-3'-diphospho-5'-guanosine diphosphatase activity
Species: Candida dubliniensis CD36
Database: Gene Ontology annotations
Description: Catalysis of the reaction: a 3'-end 2'-deoxyribonucleotide-3'-diphospho-5'-guanosine-DNA + H2O = a 3'-end 2'-deoxyribonucleotide 3'-phosphate-DNA + GMP + 2 H+.
Identifier: GO:0120108
Synonyms: DNA-3'pp5'G guanylate hydrolase
Parent terms: is a pyrophosphatase activity
Aspect: molecular function
Evidence codes: IEA electronic annotation

Genes annotated directly (2):
- CD36_28600 (uncharacterized protein): enables, IEA
- CD36_28780 (DNA 5'-adenosine monophosphate hydrolase): enables, IEA
